GO term: nucleus (part 3 of 6)
Species: Schizosaccharomyces pombe
Database: Gene Ontology annotations
Description: A membrane-bounded organelle of eukaryotic cells in which chromosomes are housed and replicated. In most cells, the nucleus contains all of the cell's chromosomes except the organellar chromosomes, and is the site of RNA synthesis and processing. In some species, or in specialized cell types, RNA metabolism or DNA replication may be absent.
Identifier: GO:0005634
Synonyms: cell nucleus
Parent terms: is a intracellular membrane-bounded organelle
Child terms with annotated genes: nuclear envelope (175); nuclear microtubule (1); nuclear lumen (689); nuclear inclusion body (22); nucleus leading edge (8); mitotic nuclear bridge (9); nuclear protein-containing complex (739); ascospore-type prospore nucleus (2)
Aspect: cellular component
Evidence codes: EXP inferred from experiment; HDA high-throughput direct assay; IBA biological aspect of ancestor; IC inferred by curator; IDA direct assay; IEA electronic annotation; IGI genetic interaction; IMP mutant phenotype; IPI physical interaction; ISM sequence model; ISO sequence orthology; ISS sequence or structural similarity; NAS non-traceable author statement; TAS traceable author statement

Genes annotated directly, continued:
- mpg2: is active in, HDA PMID:16823372 | located in, IEA
- mph1: is active in, HDA PMID:16823372; IBA
- mpi1: is active in, HDA PMID:16823372 | located in, IEA
- mpn1: is active in, IDA PMID:23022480; IBA | located in, IEA
- mpp10: is active in, HDA PMID:16823372 | located in, IEA
- mpp6: is active in, HDA PMID:16823372 | located in, IEA
- mpr1: is active in, HDA PMID:16823372; IDA PMID:20919928; IDA (existence overlaps cellular response to oxidative stress) PMID:20919928; IBA
- mra1: is active in, HDA PMID:16823372
- mrc1: is active in, IDA PMID:11715017; HDA PMID:16823372 | located in, IEA
- mrd1: is active in, HDA PMID:16823372 | located in, IEA
- mre11: located in, EXP PMID:12944482; NAS PMID:22705791; IEA
- mrs6: is active in, HDA PMID:16823372; IBA | located in, IEA
- mrt4: is active in, HDA PMID:16823372
- mrz1 (ubiquitin-protein ligase E3): is active in, IDA PMID:16823372 | located in, IEA
- msd1 (microtubule-anchoring factor Msd1): is active in, IDA PMID:17486116; IDA PMID:25987607
- msh2: is active in, HDA PMID:16823372; IBA | located in, IEA
- msh3: is active in, HDA PMID:16823372; IBA | located in, IEA
- msh6: is active in, HDA PMID:16823372; IBA | located in, IEA
- msi2: is active in, HDA PMID:16823372; IBA | located in, IEA
- msl1 (U2 snRNP-associated protein Msl1): is active in, HDA PMID:16823372 | located in, IEA
- msn5: is active in, HDA PMID:16823372; IBA
- mso1: is active in, HDA PMID:16823372
- mst1: is active in, HDA PMID:10759889; HDA PMID:16823372; IBA | located in, EXP PMID:16199868; IEA
- mst2: is active in, HDA PMID:16823372; IBA | located in, IEA
- mtd1: is active in, HDA PMID:16823372 | located in, IEA
- mtf1: is active in, IDA PMID:21138961
- mtl1: is active in, HDA PMID:16823372 | located in, IEA
- mtl16: is active in, HDA PMID:16823372; IBA | located in, IEA
- mtq2: is active in, HDA PMID:16823372 | located in, IEA
- mtr10: is active in, HDA PMID:16823372 | located in, IEA
- mtr3: is active in, HDA PMID:16823372
- mtr4: is active in, HDA PMID:16823372 | located in, IEA
- mts4: is active in, HDA PMID:16823372; IBA
- mub1: is active in, HDA PMID:16823372 | located in, IEA
- mug10: is active in, HDA PMID:16823372 | located in, IEA
- mug108: is active in, HDA PMID:16823372 | located in, IEA
- mug115 (protein mug115): is active in, HDA PMID:16823372 | located in, IEA
- mug123: is active in, HDA PMID:16823372 | located in, IEA
- mug125: is active in, HDA PMID:16823372 | located in, IEA
- mug135: located in, EXP PMID:39485795; EXP PMID:39485800; IEA
- mug137: is active in, HDA PMID:16823372 | located in, IEA
- mug14 (adducin, involved in actin cytoskeleton organization): is active in, HDA PMID:16823372; IDA PMID:34086083 | located in, IEA
- mug146: is active in, HDA PMID:16823372 | located in, IEA
- mug147: is active in, HDA PMID:16823372 | located in, IEA
- mug15: is active in, HDA PMID:16823372 | located in, IEA
- mug160: is active in, HDA PMID:16823372 | located in, IEA
- mug161: is active in, HDA PMID:16823372 | located in, IEA
- mug165: is active in, HDA PMID:10759889; HDA PMID:16823372 | located in, IEA
- mug166: is active in, HDA PMID:16823372 | located in, IEA
- mug168: is active in, HDA PMID:16823372 | located in, IEA
- mug174: is active in, HDA (existence overlaps mitotic cell cycle phase) PMID:22146723
- mug176: is active in, ISM
- mug182 (NADHX epimerase): is active in, HDA PMID:16823372 | located in, IEA
- mug2: is active in, HDA PMID:16823372 | located in, IEA
- mug20: is active in, HDA PMID:16823372 | located in, EXP PMID:23395004; EXP PMID:33825974; IEA
- mug27: is active in, HDA PMID:16823372
- mug28: is active in, IDA (existence overlaps meiotic anaphase I) PMID:20410137; IDA (existence overlaps meiotic telophase I) PMID:20410137; IDA (existence overlaps meiotic prophase II) PMID:20410137; IDA (existence overlaps meiotic metaphase II) PMID:20410137; 1 more
- mug30: is active in, HDA PMID:16823372
- mug51: is active in, ISS; IBA
- mug56: is active in, HDA PMID:16823372 | located in, IEA
- mug57: is active in, HDA PMID:16823372 | located in, IEA
- mug58 (glycerate kinase): is active in, HDA PMID:16823372 | located in, IEA
- mug70: is active in, HDA PMID:10759889; HDA PMID:16823372
- mug93: is active in, HDA PMID:16823372 | located in, IEA
- mug94: is active in, HDA PMID:16823372 | located in, IEA
- mus7: is active in, IDA PMID:17660542; IBA | located in, IEA
- mus81: is active in, HDA PMID:16823372; IBA | located in, IEA
- mvd1: is active in, HDA PMID:16823372 | located in, IEA
- mxr1: is active in, HDA PMID:16823372 | located in, IEA
- mxr2: is active in, HDA PMID:16823372 | located in, IEA
- myh1: is active in, HDA PMID:16823372; IDA PMID:23677513; IBA
- myo2: is active in, HDA PMID:16823372
- mzt1: is active in, ISS PMID:20360068
- naa10: is active in, HDA PMID:16823372 | located in, IEA
- naa20: is active in, HDA PMID:16823372 | located in, IEA
- naa30 (NatC N-acetyltransferase complex catalytic subunit Naa30): is active in, HDA PMID:16823372 | located in, IEA
- naa35: is active in, HDA PMID:16823372 | located in, IEA
- naa40: is active in, HDA PMID:16823372; IBA | located in, IEA
- naa50: is active in, HDA PMID:16823372 | located in, IEA
- nab2: is active in, HDA PMID:16823372; IDA PMID:24081329 | located in, IEA
- nab3: is active in, HDA PMID:16823372
- nad1: is active in, HDA PMID:16823372 | located in, IEA
- naf1: is active in, HDA PMID:16823372 | located in, ISS; IEA
- nap1 (histone H2A-H2B chaperone Nap1): is active in, IBA | located in, EXP PMID:17510629; IEA
- nap2 (nucleosome assembly protein Nap2): is active in, HDA PMID:16823372; IBA | located in, IEA; ISS
- nar1: is active in, HDA PMID:16823372 | located in, IEA
- nas2: is active in, HDA PMID:16823372; IBA | located in, IEA
- nas6: is active in, HDA PMID:16823372
- nat1: is active in, HDA PMID:16823372 | located in, IEA
- nat10: is active in, HDA PMID:16823372
- nbl1: is active in, HDA PMID:16823372 | located in, IEA
- nbp35: is active in, HDA PMID:16823372
- nbs1: is active in, HDA PMID:16823372 | located in, IC PMID:12944481; NAS PMID:22705791; IEA
- ncb2: is active in, HDA PMID:16823372 | located in, IEA
- ncs1: is active in, HDA PMID:16823372
- nda3: is active in, IC PMID:6094012
- ndk1: is active in, HDA PMID:16823372
- ned8: is active in, HDA PMID:16823372; IBA
- nem1: is active in, IDA PMID:30116786; IDA (existence overlaps single-celled organism vegetative growth phase) PMID:30116786
- nep2: is active in, HDA PMID:16823372 | located in, IEA
- ngg1: is active in, HDA PMID:16823372 | located in, IEA
- ngl1: is active in, HDA PMID:16823372 | located in, IEA
- nhm1: is active in, IDA PMID:12366830; HDA PMID:16823372; IBA | located in, IEA
- nhp2: is active in, HDA PMID:16823372
- nhp6: is active in, HDA PMID:16823372; IBA | located in, IEA
- nht1: is active in, HDA PMID:16823372 | located in, IEA
- nip7: is active in, HDA PMID:16823372 | located in, IEA
- nit1: is active in, HDA PMID:16823372 | located in, IEA
- nmd3: is active in, HDA PMID:16823372; IBA
- nmd5: is active in, HDA PMID:16823372 | located in, IEA
- nmt1: is active in, HDA PMID:16823372 | located in, IEA
- nnf1: located in, EXP PMID:36705602; IEA
- nob1: is active in, HDA PMID:16823372
- noc1: is active in, HDA PMID:16823372; IBA | located in, IEA
- noc12: is active in, HDA PMID:16823372 | located in, IEA
- noc202 (Noc2-Noc3 complex subunit): is active in, HDA PMID:16823372
- noc3: is active in, HDA PMID:16823372 | located in, IEA
- nog2: is active in, HDA PMID:16823372
- nop14: is active in, HDA PMID:16823372
- nop16: is active in, HDA PMID:16823372
- nop2: is active in, HDA PMID:16823372 | located in, IEA
- nop52: is active in, HDA PMID:16823372
- nop56 (U3 snoRNP protein Nop56): is active in, HDA PMID:16823372
- nop58: is active in, HDA PMID:16823372
- nop8: is active in, HDA PMID:16823372
- nop9: is active in, HDA PMID:16823372
- not11: is active in, HDA PMID:16823372
- npg1: is active in, HDA PMID:16823372; IDA (existence overlaps meiosis II cell cycle phase) PMID:25146394 | located in, IEA
- npl4: is active in, HDA PMID:16823372
- npp106: is active in, HDA PMID:16823372
- npr2: is active in, HDA PMID:16823372 | located in, IEA
- npt1: is active in, HDA PMID:16823372
- nrk1: is active in, HDA PMID:16823372
- nrl1: is active in, HDA PMID:16823372 | located in, IEA
- nrm1: is active in, HDA PMID:16823372 | located in, IEA
- nro1: is active in, HDA PMID:10759889; IDA PMID:15116432; HDA PMID:16823372; IDA PMID:19158663; 1 more | located in, IEA
- nsa2: is active in, HDA PMID:16823372
- nse1: is active in, IDA PMID:12966087; HDA PMID:16823372; IBA | located in, IEA
- nse2: is active in, IDA PMID:12966087; HDA PMID:16823372; IBA | located in, IEA
- nse3: is active in, IDA PMID:15331764; HDA PMID:16823372; IBA | located in, IEA
- nse4: is active in, IDA PMID:26446992; IBA | located in, IEA
- nse5: is active in, HDA PMID:16823372 | located in, EXP PMID:16478984; IEA
- nse6: is active in, HDA PMID:16823372 | located in, EXP PMID:16478984; IEA
- nsk1: is active in, IDA (existence overlaps mitotic metaphase) PMID:22065639; IDA (existence overlaps mitotic prometaphase) PMID:22065639
- nta1: is active in, HDA PMID:16823372 | located in, IEA
- nth1: is active in, IDA PMID:16076563; HDA PMID:16823372; IBA | located in, IEA
- ntr1 (RNA-binding splicing factor): is active in, HDA PMID:16823372
- ntr2: is active in, HDA PMID:16823372 | located in, IEA
- nts1 (protein Nts1): is active in, IDA PMID:25002536
- ntu1: is active in, HDA PMID:16823372; IBA | located in, IEA
- ntu2: is active in, HDA PMID:16823372; IBA
- nuc2: is active in, IDA PMID:3283148 | located in, IEA
- nup107: is active in, HDA PMID:16823372
- nup146: is active in, HDA PMID:16823372 | located in, IEA
- nup186: is active in, HDA PMID:16823372 | located in, IEA
- nup211: is active in, HDA PMID:16823372; IDA PMID:19557351 | located in, EXP PMID:15116432; IEA
- nup37 (nucleoporin): is active in, HDA PMID:16823372 | located in, IEA
- nup44: is active in, HDA PMID:16823372 | located in, IEA
- nup45: is active in, HDA PMID:16823372
- nup61: is active in, HDA PMID:16823372
- nup85: is active in, HDA PMID:16823372
- nur1: is active in, NAS
- nxt2: is active in, HDA PMID:16823372
- obr1 (NAD(P)H dehydrogenase (quinone)): is active in, HDA PMID:16823372
- oca3: is active in, HDA PMID:16823372 | located in, IEA
- odr1: is active in, HDA PMID:16823372 | located in, IEA
- ofd1: is active in, HDA PMID:16823372; IDA PMID:29083304 | located in, IEA
- ofd2: is active in, HDA PMID:16823372; IDA PMID:21949882; IBA | located in, IEA
- omt2: is active in, HDA PMID:16823372
- opi10: is active in, HDA PMID:16823372; IBA
- orb6: is active in, HDA PMID:16823372
- orc1: is active in, HDA PMID:16823372 | located in, NAS PMID:11850415; EXP PMID:15314153; IEA
- orc2: located in, NAS PMID:11850415; EXP PMID:15314153; IEA
- orc3: located in, NAS PMID:11850415; IEA
- orc4 (origin recognition complex subunit Orc4): is active in, HDA PMID:16823372 | located in, NAS PMID:11850415; IEA
- orc5: is active in, HDA PMID:16823372 | located in, NAS PMID:11850415; IEA
- orc6: is active in, HDA PMID:16823372 | located in, NAS PMID:11850415; IEA
- osh6: is active in, HDA PMID:16823372 | located in, IEA
- osr1: is active in, HDA PMID:16823372 | located in, IEA
- osr2: is active in, HDA PMID:16823372 | located in, IEA
- ost2: is active in, HDA PMID:16823372
- otg3: is active in, HDA PMID:16823372 | located in, IEA
- otu1: is active in, HDA PMID:16823372; HDA PMID:20838651; IBA | located in, IEA
- oxr1: is active in, HDA PMID:16823372 | located in, IEA
- oxs1: is active in, HDA PMID:16823372; IDA (existence overlaps cellular response to oxidative stress) PMID:27664222; IDA (existence overlaps cellular response to diamide) PMID:27664222; IBA | located in, IEA
- paa1: is active in, HDA PMID:16823372; IBA
- pab2: is active in, HDA PMID:16823372; IDA PMID:19336419 | located in, IEA
- pac1: is active in, HDA PMID:16823372; IDA (existence overlaps single-celled organism vegetative growth phase) PMID:34352089; IBA
- pac2: is active in, HDA PMID:16823372
- pac3: is active in, HDA PMID:16823372 | located in, IEA
- pac4: is active in, HDA PMID:16823372 | located in, IEA
- paf1: is active in, HDA PMID:16823372 | located in, IEA
- pal2 (pal1 family early clathrin mediated endocytosis factor, meiosis specific Pal2): is active in, HDA PMID:16823372 | located in, IEA
- pam1: is active in, HDA PMID:16823372; IBA | located in, IEA
- pan1: is active in, HDA PMID:10759889
- pan5: is active in, HDA PMID:16823372
- pap1: is active in, IDA (existence overlaps cellular response to oxidative stress) PMID:10329722; IDA (existence overlaps cellular response to reactive oxygen species) PMID:12100563; IDA (existence overlaps cellular response to methylglyoxal) PMID:16141205; IDA (existence overlaps cellular response to oxidative stress) PMID:19672306; 4 more | located in, EXP PMID:15165244; EXP PMID:15824112; IEA
- pat1: is active in, IDA PMID:10805744; HDA PMID:16823372; IDA (existence overlaps karyogamy involved in conjugation with cellular fusion) PMID:41298081; IBA
- pbi2: is active in, HDA PMID:16823372 | located in, IEA
- pby1: is active in, HDA PMID:16823372 | located in, IEA
- pca1 (metacaspase Pca1): is active in, HDA PMID:16823372 | located in, IEA
- pcc1: is active in, HDA PMID:16823372 | located in, IEA
- pcf1: is active in, HDA PMID:16823372; IDA PMID:18761674; IBA | located in, IEA
- pcf11: is active in, HDA PMID:16823372; IDA PMID:22912768
- pcf2: is active in, HDA PMID:16823372; IDA PMID:18761674; IBA | located in, EXP PMID:38376141; IEA
- pcf3: is active in, IDA PMID:18761674; IBA | located in, IEA
- pch1: is active in, HDA PMID:16823372; IBA | located in, IEA
- pci2: is active in, HDA PMID:16823372
- pck1: is active in, IDA (existence overlaps meiotic cell cycle phase) PMID:21832151
- pcm1: is active in, IGI with UniProtKB:P32783 PMID:10347220; HDA PMID:16823372; IBA | located in, IEA
- pcm2: is active in, HDA PMID:16823372 | located in, IEA
- pcn1: is active in, HDA PMID:16823372 | located in, NAS PMID:8663159; ISS; IEA
- pcp1: located in, EXP PMID:11864908; IEA
- pcr1: is active in, HDA PMID:16823372 | located in, IEA
- pcs2: is active in, HDA PMID:16823372
- pct1: is active in, HDA PMID:16823372; IBA | located in, IEA
- pcy1: is active in, HDA PMID:16823372 | located in, IEA
- pdc102: is active in, HDA PMID:16823372
- pdc2: is active in, IBA | located in, EXP PMID:28031482; IEA
- pdc201: is active in, HDA PMID:16823372; IBA | located in, IEA
- pdc202: is active in, HDA PMID:16823372; IBA
- pdk1: is active in, HDA PMID:16823372 | located in, IEA
- pdp1: is active in, HDA PMID:16823372 | located in, EXP PMID:10759889; IEA
- pdp2: is active in, HDA PMID:16823372; IBA
- pdp3: is active in, HDA PMID:16823372 | located in, IEA
- pds5 (sister chromatid cohesion factor Pds5): is active in, IDA PMID:11598020; IBA | located in, IEA
- pef1 (cyclin-dependent protein kinase Pho85/PhoA-like Pef1): is active in, HDA PMID:16823372; IPI with psm1 PMID:31895039; IBA | located in, IEA
- peg1: is active in, HDA PMID:16823372
- pek1 (MAP kinase kinase Pek1): is active in, HDA PMID:16823372
- pex3: is active in, HDA PMID:16823372
- pex6 (peroxin-6): is active in, HDA PMID:16823372
- pex7: is active in, HDA PMID:16823372
- pex8: is active in, HDA PMID:16823372
- pfd1: is active in, HDA PMID:16823372
- pfd3: is active in, HDA PMID:16823372
- pfd4: is active in, HDA PMID:16823372
- pfd5: is active in, HDA PMID:16823372
- pfd6 (prefoldin subunit 6): is active in, HDA PMID:16823372
- pfh1 (DNA repair and recombination protein): is active in, IDA PMID:12409464; HDA PMID:16823372; IDA PMID:18725402 | located in, IEA
- pfs2: is active in, IDA PMID:15743824; HDA PMID:16823372 | located in, NAS PMID:33711009; IEA
- pgk1: is active in, HDA PMID:16823372
- pgl1: is active in, HDA PMID:16823372
- pgm1 (phosphoglucomutase): is active in, HDA PMID:16823372 | located in, IEA
- pgm2: is active in, HDA PMID:16823372 | located in, IEA
- phf1: is active in, HDA PMID:16823372; IBA | located in, IEA
- phf2: is active in, HDA PMID:16823372; IBA | located in, IEA
- pho2: is active in, HDA PMID:16823372
- php2: is active in, HDA PMID:16823372 | located in, IEA
- php4: is active in, HDA PMID:16823372; IDA (existence overlaps cellular response to iron ion) PMID:19502236; IDA (existence overlaps cellular response to iron ion starvation) PMID:25806539 | located in, IEA
- php5: is active in, HDA PMID:16823372; IBA | located in, IEA
- pht1: is active in, HDA PMID:16823372; IBA | located in, IEA
- phx1: is active in, HDA PMID:16823372; IDA PMID:22646093 | located in, IEA
- pib1: is active in, HDA PMID:16823372 | located in, IEA
- pic1: is active in, HDA PMID:16823372 | located in, EXP PMID:16199877; IEA
- pim1: is active in, HDA PMID:16823372 | located in, IEA
- pin1 (peptidyl-prolyl cis-trans isomerase Pin1): is active in, IDA (existence overlaps mitotic M phase) PMID:11707530; IDA (existence overlaps mitotic interphase) PMID:11707530; HDA PMID:16823372; IBA | located in, IEA
- pir2: is active in, HDA PMID:16823372 | located in, IEA
- pka1: is active in, HDA PMID:16823372; IDA PMID:18621924; IDA PMID:21869531; IDA (existence overlaps single-celled organism vegetative growth phase) PMID:21879336; 4 more | located in, IEA
- pkl1: is active in, HDA PMID:16823372; IDA PMID:25987607; IDA PMID:8898367; IBA | located in, IEA
- pku70: is active in, IDA PMID:11226171; HDA PMID:16823372 | located in, IEA
- pku80: is active in, HDA PMID:16823372 | located in, EXP PMID:12424244; IEA
- pla1: is active in, HDA PMID:16823372; IDA (existence overlaps meiotic prophase II) PMID:20970342; IDA (existence overlaps meiotic metaphase II) PMID:20970342; IDA (existence overlaps meiotic telophase II) PMID:20970342; 2 more | located in, NAS PMID:33711009; IEA
- plb1: is active in, HDA PMID:16823372
- plb4: is active in, HDA PMID:16823372
- plc1: is active in, HDA PMID:16823372
- plg7 (1-alkyl-2-acetylglycerophosphocholine esterase): is active in, HDA PMID:16823372 | located in, IEA
- pli1: is active in, IDA PMID:15359282; HDA PMID:16823372 | located in, IEA
- plo1: is active in, IDA (existence overlaps mitotic M phase) PMID:9852154; IBA | located in, IEA
- plp1: is active in, HDA PMID:16823372 | located in, IEA
- plr1 (pyridoxal reductase Plr1): is active in, HDA PMID:16823372
- pmc3: is active in, HDA PMID:16823372 | located in, IEA
- pmc4: is active in, HDA PMID:16823372 | located in, IEA
- pmh1: is active in, HDA PMID:16823372 | located in, IEA
- pmk1: is active in, IDA PMID:16291757; HDA PMID:16823372; IBA
- pmo25: is active in, IDA (existence overlaps mitotic interphase) PMID:16325501; HDA PMID:16823372
- pmp1: is active in, HDA PMID:16823372; IBA
- pmp20: is active in, HDA PMID:16823372 | located in, IEA
- pms1: is active in, HDA PMID:16823372
- pmt1: is active in, HDA PMID:16823372; IBA | located in, IEA
- pmt3: is active in, IDA PMID:10567589; IDA PMID:11820777; HDA PMID:16823372; IBA | located in, IEA
- pnc1: is active in, HDA PMID:16823372; IBA | located in, IEA
- png1: is active in, IDA PMID:20299455; IBA | located in, IEA
- png2: is active in, HDA PMID:16823372; IBA | located in, IEA
- png3: is active in, IPI with nts1 PMID:25002536
- pnk1: is active in, IDA PMID:11729194; HDA PMID:16823372; IBA | located in, IEA
- pnn1: is active in, HDA PMID:16823372 | located in, IEA
- pno1 (KH domain RNA-binding protein Pno1): is active in, HDA PMID:16823372; IBA | located in, IEA
- pob3: is active in, HDA PMID:16823372; IDA PMID:17614284 | located in, IEA; ISS
- pof1: is active in, HDA PMID:16823372 | located in, IEA
- pof12: is active in, HDA PMID:16823372 | located in, IEA
- pof14: is active in, HDA PMID:16823372 | located in, IEA
- pof6 (exocyst complex subunit Exo5-like, F-box protein Pof6): is active in, IDA PMID:12511573; HDA PMID:16823372 | located in, IEA
- pof8: is active in, HDA PMID:16823372 | located in, IEA
- pof9: is active in, HDA PMID:16823372 | located in, IEA
- pol1: is active in, IDA PMID:1291234; HDA PMID:16823372 | located in, IEA
- pol4: is active in, HDA PMID:16823372; IBA | located in, IEA
- pol5: is active in, IDA PMID:16816948; HDA PMID:16823372 | located in, IEA
- pop1: is active in, HDA PMID:16823372 | located in, IEA
- pop100: is active in, HDA PMID:10759889
- pop23: is active in, HDA PMID:16823372 | located in, IEA
- pop7: is active in, HDA PMID:16823372; IBA
- pop8: is active in, HDA PMID:16823372 | located in, IEA
- pot1 (shelterin complex subunit Pot1): is active in, HDA PMID:16823372 | located in, IEA
- poz1: is active in, HDA PMID:16823372 | located in, EXP PMID:18535244; IEA
- ppa1: is active in, HDA PMID:16823372
- ppc1: is active in, HDA PMID:16823372; IDA PMID:23091701; IBA | located in, IEA
- ppe1: is active in, HDA PMID:16823372 | located in, IEA
- pph3: is active in, HDA PMID:16823372; IBA | located in, IEA
- ppi1: is active in, HDA PMID:16823372; IBA
- ppk11: is active in, HDA PMID:16823372 | located in, IEA
- ppk6: is active in, HDA PMID:16823372; IBA | located in, IEA
- ppk8: is active in, HDA PMID:16823372 | located in, IEA
- ppk9: is active in, HDA PMID:16823372; IDA PMID:22140232; IBA | located in, IEA
- ppm2: is active in, HDA PMID:16823372
- ppn1: is active in, HDA PMID:16823372 | located in, NAS PMID:33711009; IEA
- ppp1: is active in, HDA PMID:16823372 | located in, IEA
- ppp16: is active in, HDA PMID:16823372 | located in, IEA
- ppx1: is active in, HDA PMID:16823372
- pre1: is active in, HDA PMID:16823372; IBA | located in, IEA
- pre10: is active in, HDA PMID:16823372; IBA | located in, IEA
- pre3: is active in, HDA PMID:16823372; IBA | located in, IEA
- pre4: is active in, HDA PMID:16823372; IBA | located in, IEA
- pre5: is active in, HDA PMID:16823372; IBA | located in, IEA
- pre6: is active in, HDA PMID:16823372; IDA (existence overlaps single-celled organism vegetative growth phase) PMID:20133687; IBA | located in, IEA
- pre8: is active in, HDA PMID:16823372 | located in, IEA
- pre9: is active in, HDA PMID:16823372; IBA | located in, IEA
- prf1: is active in, HDA PMID:16823372
- prp1: is active in, HDA PMID:16823372 | located in, IEA
- prp10: is active in, HDA PMID:10759889; HDA PMID:16823372; IDA PMID:9837997 | located in, IEA
- prp11: is active in, HDA PMID:16823372; IBA | located in, IEA
- prp12: is active in, IDA PMID:11350031; IBA | located in, IEA
- prp16: is active in, HDA PMID:16823372 | located in, IEA
- prp17: is active in, HDA PMID:16823372 | located in, IEA
- prp18: is active in, HDA PMID:16823372 | located in, IEA
- prp19: is active in, HDA PMID:16823372 | located in, ISS; IEA
- prp2: is active in, HDA PMID:16823372; IDA PMID:17362205 | located in, IEA
- prp22: is active in, HDA PMID:16823372 | located in, IEA
- prp24: is active in, HDA PMID:16823372 | located in, IEA
- prp28: is active in, HDA PMID:16823372 | located in, IEA
- prp3: is active in, HDA PMID:16823372 | located in, IEA
- prp31: is active in, HDA PMID:16823372 | located in, IEA
- prp38: is active in, HDA PMID:16823372 | located in, IEA
- prp40: is active in, HDA PMID:16823372 | located in, IEA
- prp43: is active in, HDA PMID:16823372 | located in, IEA
- prp45: is active in, HDA PMID:16823372 | located in, IEA
- prp5: is active in, HDA PMID:16823372 | located in, IEA
- prr1: is active in, IDA (existence overlaps cellular response to oxidative stress) PMID:11129048; IDA (existence overlaps single-celled organism vegetative growth phase) PMID:11129048; HDA PMID:16823372; IDA PMID:20919928; 4 more | located in, IEA
- prt1: is active in, HDA PMID:16823372; IBA | located in, IEA
- prw1: is active in, IDA PMID:12773392; HDA PMID:16823372; IBA | located in, IEA
- prz1: is active in, IDA PMID:12637524; HDA PMID:16823372; IDA (existence overlaps cellular response to salt stress) PMID:16928959; IDA (existence overlaps cellular response to cell wall damage) PMID:17287531; 2 more | located in, IEA
- psc3: is active in, IDA (existence overlaps mitotic M phase) PMID:11069892; HDA PMID:16823372; IBA | located in, NAS PMID:11069892; IEA
- psf1 (GINS complex subunit Psf1): is active in, HDA PMID:16823372 | located in, IEA
- psf2: is active in, IDA PMID:16199877; HDA PMID:16823372; IDA PMID:19109429 | located in, IEA
- psf3: is active in, IDA PMID:19109429 | located in, IEA
- psi1 (DNAJ domain-containing protein Psi1): is active in, HDA PMID:16823372
- psl1: is active in, HDA PMID:16823372; IBA | located in, IEA
- psm1: is active in, EXP PMID:11069892; IBA | located in, NAS PMID:11069892; IEA
- psm3: is active in, HDA PMID:16823372 | located in, NAS PMID:11069892; IEA
- pso2: is active in, HDA PMID:16823372; IBA | located in, IEA
- pss1: is active in, HDA PMID:16823372; IBA
- pst1 (Clr6 I prime and Rpd3L histone deacetylase complex subunit Pst1): is active in, IDA PMID:10022921 | located in, IEA
- pst2: is active in, IDA PMID:12773392; HDA PMID:16823372 | located in, IEA
- pst3: is active in, HDA PMID:16823372 | located in, IEA
- psy2: is active in, HDA PMID:16823372 | located in, IEA
- pta1: is active in, HDA PMID:16823372 | located in, NAS PMID:33711009; IEA
- ptb1: is active in, HDA PMID:16823372
- ptc1: is active in, HDA PMID:16823372; IBA
- ptc2: is active in, HDA PMID:16823372 | located in, ISS; IEA
- ptc3: is active in, HDA PMID:16823372 | located in, ISS; IEA
- ptf1: is active in, HDA PMID:16823372 | located in, IEA
- ptf2: is active in, HDA PMID:16823372 | located in, IEA
- ptk1: is active in, HDA PMID:16823372; IDA PMID:23091701; IBA | located in, IEA
- ptr1: is active in, HDA PMID:16823372; IBA | located in, IEA
- ptr8: is active in, HDA PMID:16823372; IDA PMID:17212653 | located in, IEA
- pts1: is active in, HDA PMID:16823372; IBA | located in, IEA
- pub2: is active in, IDA PMID:11956316; HDA PMID:16823372
- puc1: is active in, HDA PMID:16823372; IBA
- pud1 (pseudouridine-5'-phosphatase Pud1): is active in, HDA PMID:16823372
- puf6: is active in, HDA PMID:16823372
- pup1: is active in, HDA PMID:16823372; IBA | located in, IEA
- pup2: is active in, HDA PMID:16823372; IBA | located in, IEA
- pup3: is active in, HDA PMID:16823372; IBA | located in, IEA
- pus1: is active in, IGI with SGD:S000006133 PMID:11095668; HDA PMID:16823372; IBA | located in, IEA
- pus2: is active in, HDA PMID:16823372; IBA | located in, IEA
- pus4: is active in, HDA PMID:16823372; IBA | located in, ISS; IEA
- pus7: is active in, HDA PMID:16823372; IBA | located in, ISS; IEA
- pvg2: is active in, HDA PMID:16823372
- pwp1: is active in, HDA PMID:16823372; IBA
- pxd1: is active in, HDA PMID:16823372; IDA PMID:32692737
- pxp2: is active in, HDA PMID:16823372 | located in, IEA
- pxr1: is active in, HDA PMID:16823372
- pyp3: is active in, HDA PMID:16823372
- pzh1: is active in, HDA PMID:10759889; IBA
- qtr1: is active in, HDA PMID:16823372 | located in, IEA
- rad1 (checkpoint clamp complex protein Rad1): is active in, HDA PMID:16823372; IDA PMID:8846774 | located in, IEA
